# RPGR-related retinopathy

Organism: Homo sapiens
Source: GenCC gene-disease validity submissions

Genes (1):
- RPGR (retinitis pigmentosa GTPase regulator): definitive (x-linked, ClinGen) PMID:2902787 PMID:8673101

Identifier: MONDO:0100437
